Organism: Homo sapiens
Source: DSigDB
Evidence: approved drug, ChEMBL activity

Targets (15):
- APEX1 (apurinic/apyrimidinic endodeoxyribonuclease 1): Potency 14125.4 nM; Potency 10000.0 nM
- BLM (BLM RecQ like helicase): Potency 16231.3 nM; Potency 14125.4 nM; Potency 28183.8 nM
- CBFB (core-binding factor subunit beta): Potency 251.2 nM
- EHMT2 (euchromatic histone lysine methyltransferase 2): Potency 15848.9 nM
- HDAC6 (histone deacetylase 6)
- HTT (huntingtin): Potency 2238.7 nM
- KDM4E (lysine demethylase 4E): Potency 35481.3 nM
- MAPT (microtubule associated protein tau): Potency 4466.8 nM; Potency 5011.9 nM; Potency 25118.9 nM
- POLK (DNA polymerase kappa): Potency 11917.3 nM; Potency 5011.9 nM
- RECQL (RecQ like helicase): Potency 31622.8 nM; Potency 28183.8 nM
- RUNX1 (RUNX family transcription factor 1): Potency 251.2 nM
- THRB (thyroid hormone receptor beta): Potency 22387.2 nM; Potency 44668.4 nM; Potency 11220.2 nM; Potency 31622.8 nM
- TOP1 (DNA topoisomerase I)
- TOP2A (DNA topoisomerase II alpha)
- USP1 (ubiquitin specific peptidase 1): Potency 39810.7 nM; Potency 44668.4 nM

Compound: daunorubicin
